Organism: Homo sapiens
Source: Alliance of Genome Resources disease annotations
Evidence codes: IEA electronic annotation; IEP expression pattern

Associated genes (2):
- AFP (alpha fetoprotein): marker, IEP PMID:68943
- DND1 (DND microRNA-mediated repression inhibitor 1): implicated via orthology, IEA based on Dnd1 (Rno)

Disease: teratocarcinoma
A mixed germ cell tumor that is a mixture of teratoma with embryonal carcinoma, or with choriocarcinoma, or with both.
Identifier: DOID:3305
Synonyms: mixed embryonal carcinoma and teratoma; teratocarcinomas
Parent terms: is a mixed cell type cancer; is a germ cell and embryonal cancer; is a mixed germ cell cancer
